Organism: Homo sapiens
Source: GenCC gene-disease validity submissions

Genes (1):
- MAOA (monoamine oxidase A): definitive (x-linked, ClinGen) PMID:7792602 PMID:8211186; strong (x-linked, Labcorp Genetics (formerly Invitae)) PMID:8211186 PMID:15272015; supportive (x-linked, Orphanet) PMID:8211186 PMID:24169519; strong (x-linked, G2P) PMID:24169519; 1 more

Disease: Brunner syndrome
Identifier: MONDO:0010379
